Set: pyruvate metabolic process (GO:0006090)
Species: Caenorhabditis elegans
Database: WormEnrichr library Coexpression Predicted GO Biological Process 2018
Set type: genes predicted for the term from their co-expression with genes already linked to it

Genes (173):
erm-1, coq-8, tax-6, pmt-1, act-5, Y41D4A.4, tpi-1, col-42, lipl-5, R08F11.1, acs-1, ech-5, prel-3, gpd-3, cyp-33C9, men-1, epg-3, wars-1, rps-4, zip-3, aqp-7, act-1, gpi-1, gas-1, csq-1,
F35C8.5, nkb-1, catp-7, trak-1, pgm-1, AC3.5, cox-15, coq-1, gly-5, fshr-1, eelo-2, unc-54, mbl-1, aagr-1, pph-5, vha-6, abhd-3.2, gba-1, B0395.3, vha-12, unc-27, cyp-34A8, elo-1, abt-4, cpl-1,
aldo-1, rps-3, Y92H12A.2, phb-1, pgk-1, cnt-1, nduf-9, gsy-1, acaa-2, asp-2, apy-1, adt-2, glna-1, C18B2.5, kcc-2, smp-2, dhcr-24, kcc-1, pgp-3, C01B10.3, nkb-3, hpd-1, unc-11, egl-4, pck-1,
hxk-2, T04A8.7, let-754, asp-6, fat-6, K02F3.2, clp-1, eat-6, saeg-1, cpr-4, clp-7, T25B9.9, tnt-2, klf-1, alh-8, spl-3, B0303.11, rhr-1, copb-1, got-2.2, ctsa-3.1, rpl-9, haao-1, ltah-1.2, fat-2,
rme-1, mdh-1, bas-1, etfa-1, ldp-1, K12H4.7, pcp-1, aagr-2, fum-1, bcat-1, spl-1, elo-2, prdh-1, asp-3, bckd-1B, rack-1, srdh-1, gpd-2, tbc-14, snf-3, cpna-1, alp-1, zipt-2.1, nuo-5, oatr-1,
hsp-6, pcp-3, cpr-5, haf-4, kat-1, copg-1, nep-2, mlc-1, acly-1, pmt-2, nhx-8, got-1.2, mca-3, K07E3.4, gob-1, vha-16, osm-11, gcp-2.1, abhd-3.1, msi-1, acl-7, mlc-2, elo-3, Y7A5A.1, cept-1,
pck-2, lis-1, prk-1, pod-2, lev-11, cpr-6, F56F10.1, asp-1, R07E3.1, tsn-1, sec-23, fce-1, strt-10, sptl-1, gta-1, pde-6, asp-5, sulp-7, mdh-2, acox-1.4, Y70G10A.3, asg-2, fbp-1
